# ADIPOQ

Organism: Homo sapiens
Source: miEAA, miRTarBase mature

microRNAs (28):
hsa-miR-1273h-5p hsa-miR-149-3p hsa-miR-214-5p hsa-miR-30b-3p hsa-miR-30c-1-3p hsa-miR-30c-2-3p hsa-miR-3122 hsa-miR-3165 hsa-miR-363-5p hsa-miR-3689a-3p hsa-miR-3689b-3p hsa-miR-3689c hsa-miR-383-3p hsa-miR-3913-5p hsa-miR-450a-1-3p hsa-miR-4728-5p hsa-miR-6513-5p hsa-miR-6514-3p hsa-miR-6745 hsa-miR-6779-5p hsa-miR-6780a-5p hsa-miR-6785-5p hsa-miR-6788-5p hsa-miR-6799-5p hsa-miR-6811-3p
hsa-miR-6883-5p hsa-miR-7106-5p hsa-miR-887-5p
